glycogen storage disease IV
Homo sapiens, DISEASES (Jensen lab), knowledge channel; confidence from 1 to 5

A glycogen storage disease that has material basis in homozygous or compound heterozygous mutation in the GBE1 gene, which encodes the glycogen branching enzyme, on chromosome 3p12.

Identifier: DOID:2750
Synonyms: amylopectinoses; amylopectinosis; Andersen's Disease; Andersen Disease; Brancher deficiencies; Brancher Deficiency
Parent terms: is a autosomal recessive disease; is a glycogen storage disease

Genes annotated directly (1):
- GBE1 (1,4-alpha-glucan branching enzyme 1): confidence 5, MedlinePlus
